MY-M12
Homo sapiens, Harmonizome dataset Sanger Dependency Map Cancer Cell Line Proteomics

cell line derived from -666 (Catalogue of Somatic Mutations In Cancer)

Link: https://cellmodelpassports.sanger.ac.uk/passports/SIDM01217
Set type: cell line
Association: gene-cell line associations by differential expression of genes across cell lines
Measurement: protein expression by mass spectrometry

Higher abundance (98):
- ABRACL (ABRA C-terminal like)
- ACTBL2 (actin beta like 2)
- AKR1A1 (aldo-keto reductase family 1 member A1)
- APOL4 (apolipoprotein L4)
- BAIAP2 (BAR/IMD domain containing adaptor protein 2)
- BCR (BCR activator of RhoGEF and GTPase)
- BIN1 (bridging integrator 1)
- BMP2K (BMP2 inducible kinase)
- C12orf57 (chromosome 12 open reading frame 57)
- CASP3 (caspase 3)
- CBFB (core-binding factor subunit beta)
- CD99 (CD99 molecule (Xg blood group))
- CENPK (centromere protein K)
- CFAP47 (cilia and flagella associated protein 47)
- CKS2 (CDC28 protein kinase regulatory subunit 2)
- CNPY3 (canopy FGF signaling regulator 3)
- COPD2
- CPNE2 (copine 2)
- CSK (C-terminal Src kinase)
- CTPS1 (CTP synthase 1)
- DAGLB (diacylglycerol lipase beta)
- DCK (deoxycytidine kinase)
- DHX57 (DExH-box helicase 57)
- DOK3 (docking protein 3)
- DUT (deoxyuridine triphosphatase)
- ETV6 (ETS variant transcription factor 6)
- F2 (coagulation factor II, thrombin)
- FHL1 (four and a half LIM domains 1)
- GAB1 (GRB2 associated binding protein 1)
- GBE1 (1,4-alpha-glucan branching enzyme 1)
- GDI2 (GDP dissociation inhibitor 2)
- GLRX (glutaredoxin)
- GLT8D1 (glycosyltransferase 8 domain containing 1)
- HMGB1 (high mobility group box 1)
- IGHV3-13 (immunoglobulin heavy variable 3-13)
- INO80B (INO80 complex subunit B)
- INTS7 (integrator complex subunit 7)
- IRAK2 (interleukin 1 receptor associated kinase 2)
- LAT2 (linker for activation of T cells family member 2)
- LEF1 (lymphoid enhancer binding factor 1)
- LIMS1 (LIM zinc finger domain containing 1)
- LOC102723922
- LRRFIP1 (LRR binding FLII interacting protein 1)
- LSM14B (LSM family member 14B)
- MAP1S (microtubule associated protein 1S)
- MCM5 (minichromosome maintenance complex component 5)
- MED14 (mediator complex subunit 14)
- MESTP4 (mesoderm specific transcript pseudogene 4)
- MGMT (O-6-methylguanine-DNA methyltransferase)
- MPG (N-methylpurine DNA glycosylase)
- MPP1 (MAGUK p55 scaffold protein 1)
- MSRA (methionine sulfoxide reductase A)
- MYO18A (myosin XVIIIA)
- NCAPD2 (non-SMC condensin I complex subunit D2)
- NIBAN2 (niban apoptosis regulator 2)
- NT5C2 (5'-nucleotidase, cytosolic II)
- PAK1 (p21 (RAC1) activated kinase 1)
- PARP1 (poly(ADP-ribose) polymerase 1)
- PDLIM1 (PDZ and LIM domain 1)
- PDS5B (PDS5 cohesin associated factor B)
- PFKL (phosphofructokinase, liver type)
- PPIP5K2 (diphosphoinositol pentakisphosphate kinase 2)
- PPM1F (protein phosphatase, Mg2+/Mn2+ dependent 1F)
- PRDX1 (peroxiredoxin 1)
- PSMB10 (proteasome 20S subunit beta 10)
- PSMB9 (proteasome 20S subunit beta 9)
- PYCARD (PYD and CARD domain containing)
- RFXAP (regulatory factor X associated protein)
- RNASEH2A (ribonuclease H2 subunit A)
- RNASEH2B (ribonuclease H2 subunit B)
- RNASEH2C (ribonuclease H2 subunit C)
- RSU1 (Ras suppressor protein 1)
- SATB2 (SATB homeobox 2)
- SH3RF1 (SH3 domain containing ring finger 1)
- SLC9A6 (solute carrier family 9 member A6)
- SMC4 (structural maintenance of chromosomes 4)
- SMC5 (structural maintenance of chromosomes 5)
- SNX2 (sorting nexin 2)
- SNX5 (sorting nexin 5)
- STIM2 (stromal interaction molecule 2)
- STK26 (serine/threonine kinase 26)
- STK38 (serine/threonine kinase 38)
- STK39 (serine/threonine kinase 39)
- STRBP (spermatid perinuclear RNA binding protein)
- TBC1D1 (TBC1 domain family member 1)
- TCF3 (transcription factor 3)
- TMEM263 (transmembrane protein 263)
- TMSB4X (thymosin beta 4 X-linked)
- TOP2B (DNA topoisomerase II beta)
- TOP3A (DNA topoisomerase III alpha)
- TSC22D4 (TSC22 domain family member 4)
- TXNDC9 (thioredoxin domain containing 9)
- UBASH3B (ubiquitin associated and SH3 domain containing B)
- UHRF1 (ubiquitin like with PHD and ring finger domains 1)
- VPS13C (vacuolar protein sorting 13 homolog C)
- WASF2 (WASP family member 2)
- ZNF106 (zinc finger protein 106)
- ZNF22 (zinc finger protein 22)

Lower abundance (98):
ABL2, ABT1, ACAD10, ACOT8, ACP2, AGPAT1, AHSG, ALMS1, ANXA5, APOO, AUP1, B3GAT3, BNIP1, CANT1, CCDC33, CD99L2, CDK4, CHMP3, COG3, DACT3, DDX60, DHRS7, DNAJB14, EARS2, EMC10,
EMC4, EMD, GADD45GIP1, GCC1, GCC2, GRPEL2, GTF3C4, GYS2, HARS2, HDHD3, HM13, IER3IP1, IFT20, INIP, IRAK1, ISCU, KGD4, KHK, KLHDC4, KRT33B, KRT84, LMNA, LOC105371745, LRPAP1, LRRC8A,
MPHOSPH6, MRPL18, MRPL23, MRPL35, MRPL39, MRPL43, MRPL46, MRPL50, MRPS14, MRPS18A, MTO1, NAAA, NT5DC3, PAXBP1, PDE3A, PKP4, PLXNB2, PRSS12, PSMB5, PSMB6, RAD51C, RBBP9, RRS1, RSL24D1, S100A10,
SAP30, SCAMP1, SCOC, SIRT3, SLC12A9, SLC25A12, SPRYD4, STX12, SYNGR2, TCHHL1, TFB2M, TICRR, TLK1, TMEM201, TMT1B, TRMT5, UQCC2, UQCRC1, UQCRC2, URB2, VPS37C, YIPF6, ZMAT2
